# protein antigen binding

Organism: Mus musculus
Source: Gene Ontology annotations
Aspect: molecular function
Evidence codes: IEA electronic annotation; IPI physical interaction; ISO sequence orthology

Binding to a protein antigen.

Genes annotated directly (3):
- Ep400 (E1A binding protein p400): enables, ISO; IEA
- Klrd1 (killer cell lectin-like receptor, subfamily D, member 1): enables, IEA; ISO
- Lck (lck proto-oncogene, Src family tyrosine kinase): enables, IPI with Cd28 (has input Cd28) PMID:21245484

Genes annotated directly: enables, ISO (8):
Ep300 Hnrnpm Itga4 Klrc2 Plg Ppp2ca Ppp2r1a Sirpa

Identifier: GO:1990405
Parent terms: is a antigen binding; is a protein binding
